Organism: Mus musculus
Source: Alliance of Genome Resources curated wild-type expression (part 9 of 17)
Aspect: anatomical structure
Further genes annotated only to more specific terms: 3832

Genes expressed here, continued:
- Atp6v1h (ATPase, H+ transporting, lysosomal V1 subunit H): (TS23, RNA in situ) PMID:21267068
- Zik1: (TS28, northern) PMID:8910362
- Sct: (TS28, RNA in situ) PMID:24952961
- Crmp1: (TS23, RNA in situ) PMID:21267068
- Wiz: (TS22, northern) PMID:9795207; (TS22, RNA in situ) PMID:9795207; 5 more
- Rbm11: (TS17, RT-PCR) PMID:21984414; (TS28, RT-PCR) PMID:21984414; 8 more
- Ahctf1: (TS28, northern) PMID:11952839
- Sigmar1: (TS28, knock-in reporter) PMID:24194600; (TS20, RNA in situ) PMID:14622179; 1 more
- Cfl1: (TS24, western) PMID:17875668; (TS24, western) PMID:20067919; 27 more
- Nfasc: (TS19, RNA in situ) PMID:24952961; (TS23, RNA in situ) PMID:21267068; 6 more
- Lclat1: (TS28, RT-PCR) PMID:17675553
- Tcaim: (TS28, knock-in reporter) PMID:24194600
- Slc4a10: (TS28, western) PMID:31001720; (TS23, RNA in situ) PMID:15567717; 4 more
- Tomm70a: (TS26, western) PMID:40025034
- Cers4: (TS28, RNA in situ) PMID:24952961; (TS24, RNA in situ) PMID:24952961; 4 more
- Krt42: (TS28, northern) PMID:12787504
- Larp6: (TS27, RT-PCR) PMID:16033648
- Arhgdig: (TS28, RNA in situ) PMID:16054116; (TS24, RNA in situ) PMID:16054116; 4 more
- Agbl3: (TS22, RT-PCR) PMID:16952463; (TS25, RT-PCR) PMID:16952463; 1 more
- Mir335 (microRNA 335): (TS20, RNA in situ) PMID:27471470; (TS28, RT-PCR) PMID:17597072; 1 more
- Rasd2: (TS21, RT-PCR) PMID:15199135; (TS25, RT-PCR) PMID:15199135; 6 more
- Wdr83: (TS20, immunohistochemistry) PMID:37509073
- Slc6a1: (TS21, RNA in situ) PMID:24952961; (TS23, RNA in situ) PMID:21267068; 6 more
- Trim59: (TS28, knock-in reporter) PMID:24194600
- Camk2a: (TS21, RNA in situ) PMID:24952961; (TS19, RNA in situ) PMID:24952961; 11 more
- Abhd3: (TS28, RT-PCR) PMID:11922611
- Ndufs1: (TS28, knock-in reporter) PMID:24194600
- Lrpap1: (TS23, RNA in situ) PMID:7514554
- S1pr3: (TS21, RNA in situ) PMID:12401212; (TS25, northern) PMID:12401212; 4 more
- Srprb: (TS28, knock-in reporter) PMID:24194600
- Camk2d: (TS28, RT-PCR) PMID:19776387
- Pcdhb17: (TS25, RT-PCR) PMID:23920377; (TS25, RT-PCR) PMID:22415368
- Smarcd2: (TS28, knock-in reporter) PMID:24194600
- Kcnk5: (TS23, knock-in reporter) PMID:20133877
- Dyrk3: (TS28, RT-PCR) PMID:11159515; (TS28, northern) PMID:11159515
- Alg14: (TS28, knock-in reporter) PMID:24194600
- Nobox: (TS28, knock-in reporter) PMID:24194600
- Ypel1: (TS28, knock-in reporter) PMID:24194600
- Laptm4b: (TS26, RNA in situ) PMID:24952961; (TS24, RNA in situ) PMID:15226823; 4 more
- Vti1b: (TS26, western) PMID:21262811
- Polr2h: (TS28, knock-in reporter) PMID:24194600
- Sirt1: (TS28, western) PMID:19555662; (TS25, northern) PMID:19555662; 10 more
- Fndc3a: (TS28, RNA in situ) PMID:24952961; (TS24, RNA in situ) PMID:24952961; 3 more
- Bex2: (TS21, RT-PCR) PMID:25143383; (TS28, RT-PCR) PMID:25143383; 2 more
- Acadvl: (TS28, northern) PMID:10754102
- Nlgn2 (neuroligin 2): (TS27, western) PMID:31910261; (TS28, western) PMID:31910261
- 9030622O22Rik: (TS28, RT-PCR) PMID:24939938; (TS20, RT-PCR) PMID:24939938
- Cemip2: (TS28, northern) PMID:10767548
- Arsa: (TS22, RT-PCR) PMID:17883393; (TS20, RT-PCR) PMID:17883393; 4 more
- Tcea1: (TS28, RT-PCR) PMID:23169579; (TS28, northern) PMID:9685180
- Tmed3: (TS28, knock-in reporter) PMID:24194600
- Morc2a: (TS28, RT-PCR) PMID:30624633; (TS28, western) PMID:30624633; 3 more
- Lrrtm4: (TS27, western) PMID:26776509; (TS23, RT-PCR) PMID:12676565; 3 more
- Mrpl3: (TS28, RT-PCR) PMID:32987154; (TS28, RT-PCR) PMID:32376682
- Akap17b: (TS28, RT-PCR) PMID:17302988
- Slc32a1: (TS22, knock-in reporter) PMID:20333300; (TS28, RT-PCR) PMID:18985723; 10 more
- Zc3h8: (TS28, northern) PMID:11318609
- Cacnb2: (TS28, western) PMID:19723630
- Gabrr3: (TS28, western) PMID:20123002
- Trf: (TS19, RNA in situ) PMID:24952961; (TS28, RNA in situ) PMID:24952961; 3 more
- Kcna2: (TS28, northern) PMID:1383027; (TS27, northern) PMID:1383027; 4 more
- Khdrbs2: (TS21, RT-PCR) PMID:16033648; (TS27, RT-PCR) PMID:16033648; 1 more
- Sfmbt1: (TS26, northern) PMID:10806358; (TS28, northern) PMID:10806358
- Tff1: (TS17, RNA in situ) PMID:12466854
- Ccno: (TS28, western) PMID:39094231
- Il33: (TS28, knock-in reporter) PMID:24194600
- Cbfa2t3: (TS28, northern) PMID:10022820
- Hyal2: (TS25, RT-PCR) PMID:9790770; (TS27, RT-PCR) PMID:9790770; 3 more
- Pou3f2: (TS19, RNA in situ) PMID:24952961; (TS21, RNA in situ) PMID:24952961; 8 more
- Fbxo11: (TS28, knock-in reporter) PMID:24194600
- Efcab6: (TS28, knock-in reporter) PMID:24194600
- Iqub (IQ motif and ubiquitin domain containing): (TS28, knock-in reporter) PMID:24194600
- Actn2: (TS28, RT-PCR) PMID:15072553
- Nos3: (TS28, RT-PCR); (TS28, RT-PCR) PMID:29031735; 11 more
- Clgn: (TS28, RT-PCR)
- Ccnq (cyclin Q): (TS28, knock-in reporter) PMID:24194600
- Mir9-3: (TS25, northern) PMID:15845075; (TS24, northern) PMID:15845075; 9 more
- Pitx2: (TS28, RNA in situ) PMID:24952961; (TS28, knock-in reporter) PMID:24194600; 10 more
- Sh3bgr: (TS17, RNA in situ) PMID:12466854; (TS28, RT-PCR) PMID:12466854; 2 more
- Myo18a: (TS23, RNA in situ) PMID:21267068
- Prkx (protein kinase, X-linked): (TS26, immunohistochemistry) PMID:15879576; (TS22, immunohistochemistry) PMID:15879576; 3 more
- Cdh3: (TS24, RNA in situ) PMID:24952961; (TS28, RNA in situ) PMID:24952961; 2 more
- Cd109: (TS19, RNA in situ) PMID:24952961; (TS28, RNA in situ) PMID:24952961; 2 more
- Npas3: (TS26, RNA in situ) PMID:24952961; (TS24, RNA in situ) PMID:24952961; 5 more
- Cxcr4: (TS19, RT-PCR) PMID:31211835; (TS28, northern) PMID:16940167; 11 more
- Ppie: (TS21, RT-PCR) PMID:16033648; (TS27, RT-PCR) PMID:16033648
- Qsox1: (TS28, western) PMID:18034316
- Gkap1: (TS28, knock-in reporter) PMID:24194600
- Wnt3a (WNT family member 3A): (TS19, RNA in situ) PMID:24952961; (TS19, RNA in situ) PMID:17280871; 3 more
- Lsm4: (TS27, RT-PCR) PMID:16033648; (TS21, RT-PCR) PMID:16033648
- S100a1: (TS28, northern) PMID:11108964; (TS28, western) PMID:24239551
- Zfp281: (TS28, RT-PCR) PMID:31455666
- Washc1: (TS28, western) PMID:23974797; (TS28, northern) PMID:11701968
- Churc1: (TS28, RNA in situ) PMID:24952961
- Dlk1: (TS24, RNA in situ) PMID:24952961; (TS27, RT-PCR) PMID:19264764; 9 more
- Tmem151b: (TS28, knock-in reporter) PMID:24194600
- Hsd17b4: (TS28, western) PMID:11171065; (TS27, northern) PMID:11171065; 7 more
- Sox2: (TS19, knock-in reporter) PMID:29432416; (TS19, RT-PCR) PMID:20646110; 34 more
- Mrpl11: (TS28, RT-PCR) PMID:32987154
- Calb1: (TS28, RNA in situ) PMID:24952961; (TS28, RT-PCR); 5 more
- Rbm46: (TS27, RT-PCR) PMID:16033648; (TS21, RT-PCR) PMID:16033648
- Limch1: (TS28, knock-in reporter) PMID:24194600
- Pld1: (TS28, northern) PMID:9307024
- Lhfpl2: (TS28, RT-PCR) PMID:26964900
- Cd99l2: (TS28, northern) PMID:12706889; (TS28, RT-PCR) PMID:12706889
- Cbln2: (TS22, RT-PCR) PMID:16930405; (TS24, RNA in situ) PMID:24952961; 11 more
- Msx1os: (TS19, RNA in situ) PMID:16157866; (TS17, RNA in situ) PMID:16157866
- Osbpl10: (TS28, RT-PCR) PMID:12215260
- Ing1: (TS28, northern) PMID:10542254; (TS22, RT-PCR) PMID:22072714
- Polh: (TS28, northern) PMID:10871396
- Polr1d: (TS23, RNA in situ) PMID:21267068
- Nmnat2: (TS26, RT-PCR) PMID:23082226; (TS26, western) PMID:23082226
- Sf3b4: (TS28, northern) PMID:9097020; (TS21, RT-PCR) PMID:16033648; 2 more
- Mir128-1: (TS21, northern) PMID:15845075; (TS22, northern) PMID:15845075; 8 more
- Isx: (TS25, RT-PCR) PMID:16971476
- Ifnar2: (TS28, RT-PCR) PMID:12466854; (TS28, northern) PMID:11154225; 5 more
- Pantr2: (TS28, knock-in reporter) PMID:26034286
- Pak5: (TS28, western) PMID:14517284
- Mir135b (microRNA 135b): (TS20, RNA in situ) PMID:30578296; (TS26, knock-in reporter) PMID:22570807
- Ptma: (TS28, knock-in reporter) PMID:24194600; (TS22, RNA in situ) PMID:15582152; 1 more
- Sbno1: (TS28, knock-in reporter) PMID:24194600; (TS28, RT-PCR) PMID:17045962
- Tet1: (TS17, RNA in situ) PMID:28504700
- Nrgn: (TS26, RT-PCR) PMID:34248495; (TS27, northern) PMID:16410833; 5 more
- Atp6v1b1: (TS23, RNA in situ) PMID:21267068; (TS28, RT-PCR) PMID:17971301
- Appl2: (TS28, western) PMID:20665729
- Col1a1: (TS21, RNA in situ) PMID:24952961; (TS21, RT-PCR) PMID:8806434; 7 more
- Kcnab2: (TS28, RT-PCR)
- Pycr1: (TS25, western) PMID:27796797; (TS28, western) PMID:27796797
- Slc22a26: (TS28, RT-PCR) PMID:19417012
- Zfp280c: (TS23, RNA in situ) PMID:21267068
- Hbs1l: (TS28, western) PMID:30707697
- Cdkn2a: (TS22, RT-PCR) PMID:35159350; (TS28, RT-PCR) PMID:35159350; 11 more
- Ube3a: (TS26, RNA in situ) PMID:24952961; (TS24, RNA in situ) PMID:24952961; 5 more
- Oas1g: (TS28, western) PMID:7930758
- Ccdc50: (TS28, knock-in reporter) PMID:24194600; (TS28, RT-PCR) PMID:17503326; 1 more
- Ccl27a: (TS28, northern) PMID:10559234
- Kif3a: (TS26, northern) PMID:7559760; (TS27, northern) PMID:7559760; 5 more
- Ctf2: (TS23, RT-PCR) PMID:15051883
- Usp16: (TS17, RNA in situ) PMID:12466854; (TS23, RT-PCR) PMID:12466855; 3 more
- Cldn3: (TS28, RT-PCR) PMID:21276448
- Nkx2-1: (TS21, RNA in situ) PMID:24952961; (TS21, RNA in situ) PMID:21122108; 11 more
- Blcap: (TS23, RNA in situ) PMID:21267068
- Fkbp8 (FK506 binding protein 8): (TS28, western) PMID:25077969
- Scarf2: (TS24, RNA in situ) PMID:24952961; (TS28, RNA in situ) PMID:24952961; 2 more
- Frmd5: (TS23, RNA in situ) PMID:21267068
- Ptgis (prostaglandin I2 (prostacyclin) synthase): (TS28, RT-PCR) PMID:12745259
- Atp5po: (TS28, RT-PCR) PMID:12466854; (TS24, RNA in situ) PMID:15582152; 3 more
- Smarca2: (TS28, RT-PCR) PMID:20571081; (TS28, western) PMID:9843504
- Psd3: (TS28, RT-PCR) PMID:16707115; (TS28, RNA in situ) PMID:16707115; 1 more
- Cacng7: (TS26, RNA in situ) PMID:24952961; (TS28, RNA in situ) PMID:24952961; 1 more
- Mtss1: (TS28, northern) PMID:12482861
- S1pr1: (TS21, RNA in situ) PMID:12401212; (TS21, RNA in situ) PMID:24952961; 13 more
- Mir194-1: (TS28, RT-PCR) PMID:17597072
- Sco2: (TS28, immunohistochemistry) PMID:20864674; (TS28, northern) PMID:20864674
- Arhgef11: (TS21, northern) PMID:12799088; (TS28, knock-in reporter) PMID:24194600; 2 more
- Usf1: (TS21, RNA in situ) PMID:24952961; (TS24, RNA in situ) PMID:24952961; 3 more
- Skint9: (TS28, RT-PCR) PMID:18408721
- Dach1: (TS24, western) PMID:11543628; (TS20, RNA in situ) PMID:9651501; 9 more
- Clec2d: (TS27, immunohistochemistry) PMID:11278931; (TS28, northern) PMID:11278931; 5 more
- Nos1: (TS26, RNA in situ) PMID:24952961; (TS21, RNA in situ) PMID:24952961; 8 more
- Pard3b: (TS28, knock-in reporter) PMID:24194600
- Sp1: (TS26, northern) PMID:11532028
- Casp2: (TS23, RT-PCR) PMID:8087842; (TS21, northern) PMID:1378265; 6 more
- Dpm2: (TS28, knock-in reporter) PMID:24194600
- Lama3: (TS19, RNA in situ) PMID:24952961; (TS28, RNA in situ) PMID:24952961; 3 more
- Rbm28: (TS21, RT-PCR) PMID:16033648
- Ifngr2: (TS28, RT-PCR) PMID:12466854; (TS27, RT-PCR) PMID:12466855; 2 more
- Amz2: (TS23, RNA in situ) PMID:21267068
- AF357425: (TS27, northern) PMID:19264764
- St7: (TS24, RNA in situ) PMID:24952961; (TS21, RNA in situ) PMID:24952961; 4 more
- Rgs22 (regulator of G-protein signalling 22): (TS28, knock-in reporter) PMID:24194600
- Crybb2: (TS27, RT-PCR) PMID:18385073; (TS28, western) PMID:18385073; 1 more
- Ghrh: (TS28, RNA in situ) PMID:24952961; (TS21, RNA in situ) PMID:24952961; 4 more
- Dnaaf5: (TS28, RT-PCR) PMID:31107948
- Mgat5: (TS28, RNA in situ) PMID:22715095; (TS28, RT-PCR) PMID:22715095; 1 more
- Alyref: (TS19, RNA in situ) PMID:24146773; (TS27, western) PMID:38331934; 8 more
- Dgcr2: (TS28, knock-in reporter) PMID:24194600; (TS27, RT-PCR) PMID:14614146; 5 more
- Sgce: (TS21, RT-PCR) PMID:10757814; (TS28, RT-PCR) PMID:10757814; 1 more
- Usp17la: (TS28, RT-PCR)
- Acp2: (TS28, northern) PMID:1506664
- Slc22a6: (TS28, knock-in reporter); (TS28, RT-PCR)
- Zkscan6: (TS21, RNA in situ) PMID:24952961; (TS24, RNA in situ) PMID:24952961; 3 more
- Ssrp1: (TS21, RNA in situ) PMID:24952961; (TS19, RNA in situ) PMID:24952961; 3 more
- Apom: (TS28, RT-PCR) PMID:15102887
- H2-Q7: (TS22, RT-PCR) PMID:18416856
- Csgalnact1: (TS28, RT-PCR) PMID:21148564
- Ddx1: (TS28, knock-in reporter) PMID:24194600; (TS24, western) PMID:22586277
- Dbp: (TS24, RNA in situ) PMID:24952961; (TS21, RT-PCR) PMID:34248495; 4 more
- Fgf17: (TS24, RNA in situ) PMID:24952961; (TS28, RT-PCR) PMID:16470835; 2 more
- Iglon5: (TS23, RNA in situ) PMID:21267068
- Cdkn1a: (TS22, RT-PCR) PMID:35159350; (TS17, RT-PCR) PMID:35159350; 9 more
- Sorl1: (TS21, RNA in situ) PMID:24952961; (TS26, RT-PCR) PMID:34248495; 7 more
- Plk5: (TS28, northern) PMID:21245385
- Atp13a2: (TS28, knock-in reporter) PMID:24194600
- Nr4a3 (nuclear receptor subfamily 4, group A, member 3): (TS28, RNA in situ) PMID:24952961; (TS24, RNA in situ) PMID:24952961; 5 more
- Dpy19l1: (TS27, RNA in situ) PMID:22028030
- Svop: (TS28, RNA in situ) PMID:19013223; (TS26, RNA in situ) PMID:19013223; 3 more
- Rock2: (TS26, western) PMID:12897243; (TS28, RT-PCR) PMID:17606625; 5 more
- Npas1: (TS26, RNA in situ) PMID:24952961; (TS21, RNA in situ) PMID:24952961; 9 more
- Oprl1: (TS28, RT-PCR)
- Sertad4: (TS22, RNA in situ) PMID:18725516
- Bnip5: (TS23, RNA in situ) PMID:21267068
- Nr1d1: (TS18, RT-PCR) PMID:25681390; (TS26, RNA in situ) PMID:24952961; 10 more
- Ramp3: (TS26, northern) PMID:10854696; (TS28, northern) PMID:10854696
- Vax2: (TS28, RT-PCR) PMID:15703187
- Phb2 (prohibitin 2): (TS28, RNA in situ) PMID:24952961; (TS24, RNA in situ) PMID:24952961; 3 more
- Nop10: (TS28, knock-in reporter) PMID:24194600
- Hdlbp: (TS27, RT-PCR) PMID:16033648; (TS21, RT-PCR) PMID:16033648
- Evx2: (TS26, RNA in situ) PMID:24952961; (TS28, RNA in situ) PMID:24952961; 3 more
- Otulin: (TS28, western) PMID:27523608
- Rfx3: (TS20, RT-PCR) PMID:29298325
- Hars1: (TS28, RT-PCR)
- Cyp2s1: (TS28, RT-PCR) PMID:12745259; (TS28, RT-PCR) PMID:15752708
- Edf1: (TS28, western) PMID:11587857; (TS28, northern) PMID:11587857
- Coro2a: (TS28, northern) PMID:9778037
- Agtrap: (TS28, RT-PCR) PMID:27914912
- Gpatch8: (TS27, northern) PMID:9185665; (TS28, northern) PMID:9185665; 1 more
- Aurkb: (TS27, RT-PCR) PMID:32523954; (TS28, RT-PCR) PMID:32523954; 3 more
- Ehbp1: (TS28, RNA in situ) PMID:34518561
- Rbfox1: (TS22, RNA in situ) PMID:21122108; (TS22, RNA in situ) PMID:32431595; 2 more
- Kcnn2: (TS21, RNA in situ) PMID:24952961; (TS24, RNA in situ) PMID:24952961; 3 more
- Pcnx3: (TS28, knock-in reporter) PMID:24194600
- Itsn2 (intersectin 2): (TS28, northern) PMID:12799088; (TS25, northern) PMID:12799088; 2 more
- Fbxo25: (TS28, northern) PMID:16278047; (TS23, RNA in situ) PMID:21267068
- Tub: (TS28, northern) PMID:9700199; (TS19, RNA in situ) PMID:9700199; 1 more
- Sox18: (TS28, RNA in situ) PMID:24952961; (TS28, knock-in reporter) PMID:24194600; 4 more
- Foxb1: (TS19, RNA in situ) PMID:24952961; (TS26, RNA in situ) PMID:24952961; 9 more
- Mmp17: (TS22, knock-in reporter) PMID:28926609; (TS28, RT-PCR)
- Inhbb (inhibin beta-B): (TS24, northern) PMID:7619733; (TS26, RNA in situ) PMID:24952961; 11 more
- Lta: (TS28, RT-PCR) PMID:8138038; (TS25, RT-PCR) PMID:8138038; 2 more
- Chchd4 (coiled-coil-helix-coiled-coil-helix domain containing 4): (TS28, RT-PCR) PMID:26004228; (TS28, western) PMID:26004228
- Podn: (TS28, knock-in reporter) PMID:24194600
- Inafm2: (TS17, RNA in situ) PMID:41650465; (TS22, RNA in situ) PMID:41650465; 2 more
- Hnf1b: (TS28, RNA in situ) PMID:24952961
- Hes7: (TS24, RNA in situ) PMID:24952961; (TS19, RNA in situ) PMID:24952961; 1 more
- Pros1: (TS21, RNA in situ) PMID:24952961; (TS19, RNA in situ) PMID:24952961
- Elof1: (TS28, knock-in reporter) PMID:24194600
- Hsp90aa1: (TS20, immunohistochemistry) PMID:9122205
- Desi2: (TS24, western) PMID:21553223; (TS28, western) PMID:21553223; 4 more
- Mrps18a: (TS28, RT-PCR) PMID:32987154
- Cacng5: (TS26, RNA in situ) PMID:24952961; (TS24, RNA in situ) PMID:24952961; 2 more
- Polr1a: (TS28, knock-in reporter) PMID:24194600
- Cnppd1: (TS28, knock-in reporter) PMID:24194600
- Hrh3: (TS28, RT-PCR) PMID:12706455; (TS28, RNA in situ) PMID:24952961; 3 more
- Rab37: (TS26, RNA in situ) PMID:24952961; (TS28, RNA in situ) PMID:24952961
- Egfl8: (TS28, RT-PCR) PMID:15162510
- Klf15: (TS21, RNA in situ) PMID:24952961; (TS26, RNA in situ) PMID:24952961; 3 more
- Klhl7: (TS23, RNA in situ) PMID:21267068
- Grap2: (TS28, northern) PMID:9857184
- Plxna3: (TS27, western) PMID:11683995; (TS26, RT-PCR) PMID:35874829; 7 more
- Pald1: (TS23, RNA in situ) PMID:21267068
- Fbxl8: (TS28, RT-PCR) PMID:15537664
- Odf2: (TS28, RT-PCR) PMID:17078042
- Ing2: (TS28, knock-in reporter) PMID:24194600
- Smpd3: (TS23, RNA in situ) PMID:21267068; (TS28, RT-PCR) PMID:31202927; 1 more
- Dgat1: (TS22, RT-PCR) PMID:25602705
- P2rx4: (TS28, RNA in situ) PMID:24952961
- Emb: (TS28, northern) PMID:1965893
- Drosha: (TS28, northern) PMID:12191433; (TS28, RT-PCR) PMID:12191433; 1 more
- Adamtsl4: (TS28, RT-PCR) PMID:12706885
- Mir205: (TS26, RT-PCR) PMID:24116130; (TS23, RT-PCR) PMID:37679839
- Fcho1: (TS23, RNA in situ) PMID:21267068
- Pex19: (TS28, RT-PCR) PMID:11401431
- H13: (TS28, northern) PMID:12972007; (TS28, RT-PCR) PMID:16730383; 3 more
- Pdlim1: (TS24, RNA in situ) PMID:24952961; (TS28, RT-PCR) PMID:11596114; 4 more
- Fam3b: (TS17, RNA in situ) PMID:12466854
- Nek7: (TS24, RNA in situ) PMID:24952961; (TS28, RNA in situ) PMID:24952961; 5 more
- Gskip: (TS27, western) PMID:26582204; (TS28, western) PMID:26582204; 3 more
- Extl2: (TS21, RNA in situ) PMID:23395820; (TS28, RT-PCR) PMID:10965119; 2 more
- Htr3b: (TS28, RNA in situ) PMID:24952961
- Cobl: (TS28, RT-PCR) PMID:30157434; (TS27, RT-PCR) PMID:14512015; 4 more
- Pja1: (TS28, northern) PMID:9393880
- Tra2a: (TS28, knock-in reporter) PMID:24194600
- Arhgap33: (TS21, RNA in situ) PMID:16777849; (TS18, RNA in situ) PMID:16777849; 8 more
- Myh9: (TS28, western) PMID:14594953; (TS19, RNA in situ) PMID:24952961; 5 more
- Cnih2: (TS28, RT-PCR) PMID:10022955; (TS28, knock-in reporter) PMID:24194600
- Nfatc4: (TS24, RNA in situ) PMID:24952961; (TS21, RNA in situ) PMID:24952961; 3 more
- Dnaaf1: (TS28, RT-PCR) PMID:31107948
- 1500026H17Rik: (TS28, RT-PCR) PMID:29716997
- Tulp3: (TS28, knock-in reporter) PMID:24194600
- Arap1 (ArfGAP with RhoGAP domain, ankyrin repeat and PH domain 1): (TS28, knock-in reporter) PMID:24194600
- Sgta (small glutamine-rich tetratricopeptide repeat (TPR)-containing, alpha): (TS28, knock-in reporter) PMID:24194600
- Pitpnm1: (TS28, northern) PMID:9245688; (TS28, western) PMID:9245688; 1 more
- Rhpn2: (TS28, RT-PCR) PMID:31202927
- Usp9y: (TS21, RT-PCR) PMID:12023983; (TS28, RT-PCR) PMID:12023983; 2 more
- Oprm1: (TS20, RT-PCR) PMID:12225873; (TS28, RT-PCR) PMID:24855103; 11 more
- Tlr4: (TS27, RT-PCR) PMID:29330412; (TS27, RT-PCR) PMID:22666391; 14 more
- Dnaaf2: (TS28, RT-PCR) PMID:31107948
- Hpcal4: (TS28, knock-in reporter) PMID:24194600
- Dusp14: (TS26, RNA in situ) PMID:24952961; (TS28, RNA in situ) PMID:24952961; 3 more
- Hspb3: (TS28, knock-in reporter) PMID:24194600
- Ybx1: (TS28, western) PMID:16954378; (TS21, RNA in situ) PMID:17082189; 1 more
- Gas2l1: (TS28, knock-in reporter) PMID:24194600
- Lrp6: (TS21, RNA in situ) PMID:24952961; (TS28, RT-PCR) PMID:15265030; 4 more
- Fkrp: (TS25, RT-PCR) PMID:24256719
- Ewsr1: (TS17, RT-PCR) PMID:19998061; (TS19, RT-PCR) PMID:11422378; 17 more
- Septin7: (TS28, RT-PCR) PMID:22575789; (TS27, western) PMID:11739749
- Tyw1: (TS28, knock-in reporter) PMID:24194600
- Ppt1: (TS28, RNA in situ) PMID:10611498; (TS21, northern) PMID:10611498; 1 more
- Spire1 (spire type actin nucleation factor 1): (TS28, northern) PMID:15053972; (TS28, western) PMID:15053972; 1 more
- H2-DMa: (TS28, RT-PCR)
- Mybl2: (TS28, northern) PMID:8808690; (TS23, RNA in situ) PMID:8808690
- Gpr161: (TS23, RNA in situ) PMID:23332756; (TS26, RNA in situ) PMID:24952961; 3 more
- Ints15: (TS23, RNA in situ) PMID:21267068
- Hmgn3: (TS28, RNA in situ) PMID:24952961; (TS19, RNA in situ) PMID:24952961; 3 more
- Myo16: (TS23, RNA in situ) PMID:21267068
- Atg4b: (TS28, RT-PCR) PMID:26235979; (TS28, knock-in reporter) PMID:24194600; 1 more
- Wwox: (TS28, western) PMID:17360458; (TS25, immunohistochemistry) PMID:15026124
- Nedd4: (TS25, northern) PMID:1378265; (TS23, northern) PMID:1378265; 8 more
- Eif3e: (TS28, western) PMID:30087825; (TS28, northern) PMID:7853537; 1 more
- Gdf3: (TS28, northern) PMID:12787504; (TS28, RNA in situ) PMID:24952961
- Mapkapk2 (MAP kinase-activated protein kinase 2): (TS28, RT-PCR); (TS28, knock-in reporter); 1 more
- Ibsp: (TS24, RNA in situ) PMID:15582152; (TS22, RNA in situ) PMID:15582152
- Heg1: (TS28, knock-in reporter) PMID:24194600
- Rabl2: (TS28, knock-in reporter) PMID:24194600
- Impa1: (TS26, RT-PCR) PMID:18675571
- Scd2: (TS25, RNA in situ) PMID:14651920; (TS21, RNA in situ) PMID:14651920; 4 more
- Rad51d: (TS28, RT-PCR) PMID:12383505
- Alx3: (TS28, RNA in situ) PMID:24952961
- Sh3gl3: (TS28, northern) PMID:10816441; (TS20, RNA in situ) PMID:10816441
- Grm2: (TS28, RNA in situ) PMID:24952961; (TS21, RNA in situ) PMID:24952961; 3 more
- Esrp1: (TS27, RT-PCR) PMID:16033648; (TS21, RT-PCR) PMID:16033648
- Sgms2 (sphingomyelin synthase 2): (TS28, RT-PCR) PMID:31202927
- Rab11fip4: (TS28, northern) PMID:17089410; (TS28, RT-PCR) PMID:17089410; 6 more
- Mrpl40: (TS28, RT-PCR) PMID:14614146; (TS28, RT-PCR) PMID:32987154; 4 more
- Sema4g: (TS21, RNA in situ) PMID:24952961; (TS17, RNA in situ) PMID:10495281; 6 more
- Pcdhga3: (TS21, RT-PCR) PMID:24698270
- Bco1: (TS28, northern) PMID:11092891; (TS22, RT-PCR) PMID:25602705
- Serpinb6a: (TS28, RT-PCR) PMID:7608171; (TS26, RNA in situ) PMID:9875564; 4 more
- Sirt4: (TS28, knock-in reporter) PMID:24194600
- Nrp2: (TS24, RNA in situ) PMID:15582152; (TS22, RNA in situ) PMID:15582152; 2 more
- D630023F18Rik: (TS28, RT-PCR) PMID:17540781; (TS28, RT-PCR) PMID:25681390; 3 more
- Fgd4: (TS23, RNA in situ) PMID:21267068
- Cib1: (TS28, knock-in reporter) PMID:24194600; (TS28, northern) PMID:10051332; 1 more
- Mir101a: (TS23, RT-PCR) PMID:37679839
- Pon3: (TS28, RT-PCR); (TS28, RT-PCR) PMID:12840045
- Dppa3: (TS28, northern) PMID:11900980
- Nde1 (nudE neurodevelopment protein 1): (TS26, RNA in situ) PMID:24952961; (TS28, RNA in situ) PMID:24952961; 15 more
- Gga1: (TS26, western) PMID:22291915; (TS27, western) PMID:22291915; 2 more
- Chtf18 (CTF18, chromosome transmission fidelity factor 18): (TS28, knock-in reporter) PMID:24194600
- Phyh: (TS22, northern) PMID:11171065; (TS26, northern) PMID:11171065; 5 more
- Camk1: (TS26, western) PMID:17442826; (TS28, knock-in reporter) PMID:24194600; 2 more
- Snapin: (TS26, western) PMID:20946101
- Tsg101: (TS28, RT-PCR); (TS23, RNA in situ) PMID:21267068
- Adrb1: (TS28, RT-PCR); (TS28, RNA in situ) PMID:24952961; 3 more
- Dio2: (TS21, RT-PCR) PMID:34248495; (TS26, RT-PCR) PMID:34248495; 1 more
- Nr4a2: (TS28, northern) PMID:1491694; (TS23, RT-PCR) PMID:19580671; 8 more
- Adcyap1r1: (TS28, RNase protection) PMID:8958577; (TS26, RNA in situ) PMID:24952961; 9 more
- Cpz (carboxypeptidase Z): (TS23, immunohistochemistry) PMID:11287206; (TS28, immunohistochemistry) PMID:11287206
- Cdo1: (TS22, RNA in situ) PMID:26119969
- Syp: (TS22, western) PMID:19091986; (TS23, western) PMID:18652896; 42 more
- H2az2: (TS27, western) PMID:31712428; (TS24, western) PMID:31712428; 2 more
- Scnn1a: (TS28, RNA in situ) PMID:24952961; (TS26, RNA in situ) PMID:24952961
- Mpg: (TS28, RT-PCR) PMID:11062720; (TS28, northern) PMID:11062720; 3 more
- Nfkbia: (TS28, RNA in situ) PMID:24952961; (TS26, RNA in situ) PMID:24952961; 3 more
- Hinfp: (TS28, RT-PCR) PMID:21605641; (TS22, knock-in reporter) PMID:21605641; 1 more
- Zbtb5: (TS28, knock-in reporter) PMID:24194600
- Hpse2: (TS28, RT-PCR) PMID:20560210; (TS23, RT-PCR) PMID:20560210
- Gdf11: (TS19, RNA in situ) PMID:24952961; (TS24, RNA in situ) PMID:24952961; 6 more
- Borcs8: (TS28, knock-in reporter) PMID:24194600
- Stat5a: (TS28, RT-PCR); (TS28, RNA in situ) PMID:24952961; 3 more
- Uba1y: (TS27, RT-PCR) PMID:12023983; (TS28, RT-PCR) PMID:12023983; 2 more
- Grm8: (TS19, RNA in situ) PMID:24952961; (TS24, RNA in situ) PMID:24952961; 4 more
- Selenos: (TS26, RT-PCR) PMID:21858002
- Acap1: (TS28, knock-in reporter) PMID:24194600
- Srsf4: (TS21, RT-PCR) PMID:16033648; (TS27, RT-PCR) PMID:16033648
- Kcnj13: (TS27, RT-PCR) PMID:26402555
- Eya4 (EYA transcriptional coactivator and phosphatase 4): (TS21, RNA in situ) PMID:24952961; (TS26, RNA in situ) PMID:24952961; 3 more
- Fli1: (TS19, RNA in situ) PMID:24952961; (TS17, RNA in situ) PMID:12466854; 4 more
- Eml4: (TS27, RNA in situ) PMID:17196341
- Ahsa2: (TS28, RT-PCR) PMID:24483844
- Golph3: (TS19, RT-PCR) PMID:9021147
- Fam124b: (TS28, RT-PCR) PMID:23285124; (TS28, immunohistochemistry) PMID:23285124; 1 more
- Adamts18: (TS28, RT-PCR) PMID:27638769; (TS28, knock-in reporter) PMID:24194600
- Ccdc28a: (TS28, knock-in reporter) PMID:24194600
- Pkn2: (TS28, northern) PMID:8910519
- Rtl3 (retrotransposon Gag like 3): (TS28, RT-PCR) PMID:15716091; (TS22, RT-PCR) PMID:15716091
- Ezr: (TS28, RT-PCR); (TS27, western) PMID:15797715; 2 more
- Htra4: (TS28, RT-PCR) PMID:26353049
- Lgr5 (leucine rich repeat containing G protein coupled receptor 5): (TS28, knock-in reporter) PMID:17934449
- Megf9: (TS26, immunohistochemistry) PMID:16981854; (TS27, immunohistochemistry) PMID:16981854; 4 more
- Sv2a: (TS22, western) PMID:8738414; (TS27, western) PMID:8738414; 6 more
- Rpsa: (TS28, RT-PCR)
- Lrp8: (TS27, western) PMID:10380922; (TS24, RNA in situ) PMID:24952961; 6 more
- Nsmf: (TS28, northern) PMID:15018815
- Cd248: (TS28, RT-PCR) PMID:11489895; (TS28, immunohistochemistry) PMID:16965941; 2 more
- Metrn: (TS23, RT-PCR) PMID:18059000; (TS27, western) PMID:18059000; 11 more
- Gabra1: (TS28, western) PMID:26443267; (TS21, RNA in situ) PMID:24952961; 4 more
- Sarm1: (TS20, RT-PCR) PMID:17724133; (TS28, western) PMID:17724133; 7 more
- Slc7a14: (TS28, RT-PCR) PMID:24670872
- 4933409K07Rik (RIKEN cDNA 4933409K07 gene): (TS28, RT-PCR) PMID:16901643
- Mir128-2: (TS25, northern) PMID:15845075; (TS27, northern) PMID:15845075; 8 more
- Coq4: (TS28, northern) PMID:12051830
- Aqp4: (TS26, immunohistochemistry) PMID:11331305; (TS27, RNA in situ) PMID:36769371; 8 more
- Camkk1: (TS22, RNA in situ) PMID:34518561; (TS28, RNA in situ) PMID:34518561; 1 more
- H1f10 (H1.10 linker histone): (TS23, RT-PCR) PMID:28766996; (TS20, western) PMID:28766996; 4 more
- Mapk6 (mitogen-activated protein kinase 6): (TS20, RNA in situ) PMID:16973613; (TS24, RNA in situ) PMID:16973613; 4 more
- Ifitm3: (TS28, RT-PCR) PMID:18505827
- Rrbp1: (TS28, northern) PMID:11167022
- Septin11: (TS28, western) PMID:34799629; (TS23, western) PMID:34799629; 4 more
- Fxyd6: (TS23, RNA in situ) PMID:21267068; (TS24, RNA in situ) PMID:24952961; 3 more
- Cpeb2: (TS27, RT-PCR) PMID:16033648; (TS21, RT-PCR) PMID:16033648
- Tle2: (TS28, northern) PMID:11486032
- Plekha1: (TS23, RNA in situ) PMID:21267068
- Stat4 (signal transducer and activator of transcription 4): (TS28, RNA in situ) PMID:24952961; (TS24, RNA in situ) PMID:24952961; 2 more
- Tatdn2 (TatD DNase domain containing 2): (TS28, knock-in reporter) PMID:24194600
- Igdcc4: (TS28, northern) PMID:10708514
- Pdxp: (TS23, RNA in situ) PMID:21267068
- Chac1: (TS28, northern) PMID:22445366; (TS28, RT-PCR) PMID:31202927
- Wdr26: (TS20, western) PMID:42138082
- Sfxn5: (TS28, knock-in reporter) PMID:24194600
- Ube2c: (TS28, knock-in reporter) PMID:24194600
- Pdpr: (TS22, RT-PCR) PMID:39747033
- Acta2: (TS26, RT-PCR) PMID:15331365
- Cntn6: (TS26, RT-PCR) PMID:28018171; (TS24, RT-PCR) PMID:28018171; 9 more
- Ctsr: (TS28, RNA in situ) PMID:24952961; (TS24, RNA in situ) PMID:24952961; 2 more
- Bex4: (TS28, RT-PCR) PMID:25143383; (TS28, knock-in reporter) PMID:24194600; 1 more
- Selenon: (TS26, western) PMID:19698141; (TS23, RT-PCR) PMID:19698141; 7 more
- Tha1: (TS28, RT-PCR) PMID:15757516
- Smim14: (TS23, RNA in situ) PMID:21267068
- Zxdc: (TS28, RT-PCR) PMID:15953540
- Rap2b: (TS28, knock-in reporter) PMID:24194600
- Abitram: (TS28, knock-in reporter) PMID:24194600
- Slc25a22: (TS23, RNA in situ) PMID:21267068
- Cdh2: (TS27, western) PMID:22118475; (TS21, RNA in situ) PMID:24952961; 19 more
- Pacs2: (TS23, RNA in situ) PMID:21267068
- Maff: (TS28, RT-PCR) PMID:10409670
- Layn: (TS24, RNA in situ) PMID:24952961; (TS26, RNA in situ) PMID:24952961; 1 more
- Bace1: (TS22, western) PMID:15987683; (TS28, RT-PCR) PMID:15987683; 4 more
- Neil3: (TS27, RT-PCR) PMID:19426544; (TS20, RT-PCR) PMID:19426544; 2 more
- Fgf9: (TS28, RT-PCR); (TS27, western) PMID:28169396; 2 more
- Olfm3: (TS27, RT-PCR) PMID:21228389; (TS28, RT-PCR) PMID:21228389; 1 more
- Nrg4: (TS28, RT-PCR) PMID:15306553
- Mir106b: (TS28, RT-PCR) PMID:17597072
- Cntfr: (TS25, RT-PCR) PMID:12090754; (TS24, RT-PCR) PMID:15683542; 1 more
- Thrap3: (TS22, RNA in situ) PMID:15582152; (TS24, RNA in situ) PMID:15582152
- Tsc1 (TSC complex subunit 1): (TS26, western) PMID:22798074; (TS24, RNA in situ) PMID:24952961; 6 more
- Stat5b: (TS28, RNA in situ) PMID:24952961; (TS24, RNA in situ) PMID:24952961; 3 more
- Dock5: (TS28, northern) PMID:18820033
- Dnaja4: (TS28, knock-in reporter) PMID:24194600
- Ywhae: (TS28, northern) PMID:7750640; (TS24, western) PMID:12796778; 2 more
- Rnf141: (TS28, northern) PMID:12804569
- Spata24: (TS28, northern) PMID:19515240; (TS28, knock-in reporter) PMID:24194600; 1 more
- Rab11a: (TS28, western) PMID:31388001
- Mir199a-1: (TS23, RT-PCR) PMID:37679839
- Slc38a1: (TS26, RT-PCR) PMID:31570606; (TS19, RT-PCR) PMID:31570606; 1 more
- Hoxb7: (TS21, RT-PCR) PMID:30992047
- Arhgef12: (TS28, northern) PMID:12799088; (TS25, northern) PMID:12799088; 1 more
- Clca3a1: (TS21, RT-PCR) PMID:19210762; (TS27, RT-PCR) PMID:19210762; 2 more
- Il1rl1 (interleukin 1 receptor-like 1): (TS28, RNase protection) PMID:8131748
- Cck: (TS28, knock-in reporter) PMID:24194600; (TS28, knock-in reporter); 8 more
- Epha6: (TS28, RNA in situ) PMID:24952961; (TS24, RNA in situ) PMID:24952961; 4 more
- 4930447C04Rik: (TS28, RT-PCR) PMID:15703187
- Atad1: (TS23, RNA in situ) PMID:21267068
- Cd7: (TS28, RT-PCR)
- Slc22a27: (TS28, RT-PCR) PMID:19417012
- Shc1: (TS23, western) PMID:15716419; (TS23, northern) PMID:15716419; 10 more
- Alg2: (TS28, knock-in reporter) PMID:24194600
- Skint10: (TS28, RT-PCR) PMID:18408721

Structure: brain
Identifier: EMAPA:16894
Parent terms: is a organ; part of central nervous system; part of head
Child terms with annotated genes: forebrain (9265); hindbrain (7018); midbrain (5710); brain venous system (4); brain meninges (305); brain ventricle (649); brain floor plate (10); brainstem (2765); brain ventricular layer (3784); brain marginal layer (11); brain mantle layer (42); choroid plexus (2708); brain subventricular zone (1341); midbrain-hindbrain junction (202); brain blood vessel (87); brain ependyma (126); brain gray matter (7433); brain vascular element (180); brain white matter (337); circumventricular organ (13); forebrain-midbrain boundary region (1002); brain roof plate (1935); brain ventricle and choroid plexus (2866); neuromere (282)
